Compounds and their targets, DrugCentral
Organism: Mus musculus

vemurafenib: Braf (pIC50 7.52; kinase)
sodium nitrite: Ca13 (pKi 1.9; enzyme)
hydroquinone: Ca13 (pKi 4.13; enzyme); Ca15 (pKi 4.97; enzyme)
salicylic acid: Ca13 (pKi 4.17; enzyme); Ca15 (pKi 5.14; enzyme); Slc22a20 (pKi 4.36; transporter)
ditiocarb: Ca13 (pKi 4.25; enzyme)
trientine: Ca13 (pKi 4.28; enzyme); Ca15 (pKi 4.23; enzyme)
resorcinol: Ca13 (pKi 4.2; enzyme)
paracetamol: Ca13 (pKi 4.52; enzyme); Ca15 (pKi 5.03; enzyme)
quercetin: Ca13 (pKi 5.04; enzyme); Akr1c21 (pKi 4.96; enzyme); Nos2 (pIC50 4.79; enzyme)
coumarin: Ca13 (pKi 5.04; enzyme); Ca15 (pKi 4.4; enzyme)
imatinib: Ca13 (pKi 5.13; enzyme); Ca15 (pKi 7.11; enzyme); Abl1 (pIC50 7.97; kinase)
nilotinib: Ca13 (pKi 5.33; enzyme); Ca15 (pKi 7.1; enzyme)
trichlormethiazide: Ca13 (pKi 6.19; enzyme)
furosemide: Ca13 (pKi 6.26; enzyme); Hsd11b1 (pIC50 5.42; enzyme)
valdecoxib: Ca13 (pKi 6.37; enzyme); Ca15 (pKi 7.18; enzyme)
topiramate: Ca13 (pKi 7.33; enzyme); Ca15 (pKi 7.11; enzyme)
mafenide: Ca13 (pKi 7.39; enzyme); Ca15 (pKi 6.01; enzyme)
ethoxzolamide: Ca13 (pKi 7.3; enzyme); Ca15 (pKi 7.24; enzyme)
sulfanilamide: Ca13 (pKi 7.49; enzyme); Ca15 (pKi 5.02; enzyme)
dichlorphenamide: Ca13 (pKi 7.64; enzyme); Ca15 (pKi 7.02; enzyme)
methazolamide: Ca13 (pKi 7.72; enzyme); Ca15 (pKi 7.19; enzyme)
dorzolamide: Ca13 (pKi 7.74; enzyme); Ca15 (pKi 7.21; enzyme)
acetazolamide: Ca13 (pKi 7.77; enzyme); Ca7 (pKi 7.8; enzyme); Ca15 (pKi 7.14; enzyme)
chlortalidone: Ca13 (pKi 7.82; enzyme)
indapamide: Ca13 (pKi 7.89; enzyme)
brinzolamide: Ca13 (pKi 8; enzyme); Ca15 (pKi 7.21; enzyme)
phenol: Ca15 (pKi 4.98; enzyme)
cianidanol: Ca15 (pKi 5.11; enzyme)
bortezomib: Ca15 (pKi 5.57; enzyme); Psmb8 (pIC50 7.78; enzyme)
clioquinol: Ca15 (pKi 5.63; enzyme)
silymarin: Ca15 (pKi 6.19; enzyme); Abcb1a (pKd 5.17; transporter); Slc2a4 (pKi 4.22; transporter)
zonisamide: Ca15 (pKi 6.2; enzyme)
lacosamide: Ca15 (pKi 6.34; enzyme)
dobutamine: Ca15 (pKi 6.41; enzyme)
sulpiride: Ca15 (pKi 7.14; enzyme)
sultiame: Ca15 (pKi 7.19; enzyme)
nisoldipine: Cacna1c (gating inhibitor; pIC50 8; ion channel); Cacna1d (gating inhibitor; pIC50 7; ion channel)
isradipine: Cacna1f (gating inhibitor; pIC50 6.7; ion channel); Cacna1c (gating inhibitor; pIC50 7.5; ion channel)
phenylalanine: Cacna2d1 (pKi 6.01; ion channel)
gabapentin: Cacna2d1 (pKi 6.92; ion channel)
